Gene set: TSC2
Species: Homo sapiens
Database: Harmonizome dataset NURSA Protein-Protein Interactions
Description: tuberous sclerosis 2. Mutations in this gene lead to tuberous sclerosis complex. Its gene product is believed to be a tumor suppressor and is able to stimulate specific GTPases. The protein associates with hamartin in a cytosolic complex, possibly acting as a chaperone for hamartin. Alternative splicing results in multiple transcript variants encoding different isoforms. [provided by RefSeq, Jul 2008] (NCBI Entrez Gene Database, 7249)
Link: http://www.ncbi.nlm.nih.gov/gene/7249
Set type: interacting protein
Association: protein-protein associations by co-occurrence of proteins in complexes recovered using IP-MS
Measurement: protein complex by immuno-precipitation followed by mass spectrometry

Genes (2):
- TSC1 (TSC complex subunit 1)
- TBC1D7 (TBC1 domain family member 7)
